# protein binding (part 11 of 15)

Organism: Arabidopsis thaliana
Source: Gene Ontology annotations
Aspect: molecular function
Further genes annotated only to more specific terms: 1285
Evidence codes: IDA direct assay; IPI physical interaction

Binding to a protein.

Genes annotated directly, continued:
- BARD1: enables, IPI with BRCA1 PMID:16957774; IPI with SYD PMID:18591352
- AT1G54385: enables, IPI with SUN2 PMID:24891605; IPI with SUN1 PMID:24891605
- MES9: enables, IPI with MES5 PMID:21798944
- HCF173 (high chlorophyll fluorescence phenotype 173): enables, IPI with AT3G46610 PMID:29891689
- AGT3: enables, IPI with GRF3 PMID:21094157
- SCAR2: enables, IPI with ARPC3 PMID:15659634; IPI with ABIL1 PMID:15659634; IPI with BRK1 PMID:16043432; IPI with ARPC3 PMID:17267444; 3 more
- RIC1: enables, IPI with ROP1 PMID:11752391
- EXO70B2 (exocyst subunit exo70 family protein B2): enables, IPI with SEC15B PMID:21199889; IPI with SEC5A PMID:21199889; IPI with EXO70H1 PMID:21199889; IPI with SNAP33 PMID:21199889; 2 more
- DRB5: enables, IPI with HYL1 PMID:15821876; IPI with UniProtKB:Q8H1D4 PMID:15821876; IPI with DCL3 PMID:15821876; IPI with DRB2 PMID:15821876; 4 more
- IAA16: enables, IPI with IAA18 PMID:21734647; IPI with IAA19 PMID:21734647; IPI with ATAUX2-11 PMID:21734647; IPI with IAA5 PMID:21734647; 78 more
- HB28: enables, IPI with HB23 PMID:16428600; IPI with HB25 PMID:16428600; IPI with HB33 PMID:16428600; IPI with HB34 PMID:16428600; 12 more
- EDA25: enables, IPI with AT2G18220 PMID:19734265; IPI with RBL PMID:30338215; IPI with AT2G18220 PMID:30338215
- AT4G38520: enables, IPI with SAUR19 PMID:24858935
- COL1 (CONSTANS-like 1): enables, IPI with SPA4 PMID:16854975; IPI with SPA3 PMID:16854975; IPI with SPA1 (occurs in nucleus) PMID:16854975; IPI with SPA4 PMID:18812498; 5 more
- GLE1: enables, IPI with RAE1 PMID:21189294
- WRKY25 (WRKY DNA-binding protein 25): enables, IPI with MPK4 PMID:15990873; IPI with MKS1 PMID:15990873; IPI with MKS1 PMID:21203436; IPI with SIB2 PMID:21990940; 3 more
- AT5G08720: enables, IPI with ARR15 PMID:18642946
- TROL (thylakoid rhodanese-like protein): enables, IPI with GenBank:X12446 PMID:19682289
- RLK902: enables, IPI with AT1G51790 PMID:29320478; IPI with AT1G56120 PMID:29320478; IPI with AT1G34110 PMID:29320478; IPI with AT1G51890 PMID:29320478; 18 more
- AT5G28040: enables, IPI with HMG PMID:28650476; IPI with MBD02 PMID:28650476; IPI with AT3G04930 PMID:28650476; IPI with MBD4 PMID:28650476
- MTSSB: enables, IPI with AT1G30680 PMID:31170927; IPI with POLGAMMA2 PMID:31170927; IPI with POLGAMMA1 PMID:31170927
- ORC4: enables, IPI with ORC2 PMID:16179646; IPI with ORC5 PMID:16179646; IPI with ORC6 PMID:16179646
- UFO: enables, IPI with SNRK2.4 PMID:10607296; IPI with AT5G42190 PMID:10607296; IPI with SK11 PMID:12169662; IPI with SKP1 PMID:12169662; 10 more
- NUDT7 (MutT/nudix family protein): enables, IPI with ATARCA PMID:22068106; IPI with AGG2 PMID:22068106; IPI with GG1 PMID:22068106
- TIP1: enables, IPI with CESA1 PMID:35644016; IPI with CEV1 PMID:35644016; IPI with CESA6 PMID:35644016
- MIPS1: enables, IPI with GRF2 PMID:19452453
- HERK1: enables, IPI with FER, LRE PMID:31867824; IPI with LRE PMID:31867824; IPI with AT5G59700 PMID:31867824; IPI with FER PMID:31867824
- AT3G09830: enables, IPI with FLS2 PMID:27208222
- SWEET13: enables, IPI with SWEET3 PMID:24027245; IPI with SWEET17 PMID:24027245; IPI with SWEET1 PMID:24027245; IPI with SWEET7 PMID:24027245; 4 more
- IMPA-1: enables, IPI with VIP1 PMID:12124400; IPI with UniProtKB:F8RP38 (occurs in nucleus) PMID:21811563; IPI with AT2G45820 PMID:23027878; IPI with AT5G53480 PMID:23582042; 2 more
- HAF01: enables, IPI with TBP2 PMID:17340043
- BHLH101: enables, IPI with FRU PMID:28650476
- GRXS17: enables, IPI with AT1G55805 PMID:24203231; IPI with CPSUFE PMID:24203231; IPI with AT5G09830 PMID:24203231; IPI with AT5G17560 PMID:24203231; 15 more
- WIP3: enables, IPI with SUN1 PMID:22270916; IPI with SUN2 PMID:22270916; IPI with WIT2 PMID:25759303
- AT2G41475: enables, IPI with EULS3 PMID:26259197
- J20: enables, IPI with CLA1 PMID:24104567
- CRK6: enables, IPI with KAPP PMID:9263453
- PRIN2: enables, IPI with CRB PMID:25161659
- AT5G45410: enables, IPI with AT4G25030 PMID:29877165
- AT4G34280: enables, IPI with PRL1 PMID:25193399; IPI with DDB1A PMID:25193399; IPI with COP1 PMID:28735869; IPI with RUP1 PMID:28735869
- PHB3: enables, IPI with EDS16 PMID:29438088
- AT1G05710: enables, IPI with BRX PMID:21798944; IPI with AT1G03040 PMID:21798944; IPI with TCP14 PMID:21798944; IPI with TCP15 PMID:21798944; 10 more
- AT5G10390: enables, IPI with VIM1 PMID:17242155
- TPL: enables, IPI with WUS PMID:16461579; IPI with AFP2 PMID:20360743; IPI with AFP3 PMID:20360743; IPI with NINJA PMID:20360743; 95 more
- ABP1: enables, IPI with TMK1 PMID:24578577
- HB6: enables, IPI with ABI1 PMID:12065416
- AT5G43620: enables, IPI with TCP4 PMID:28650476; IPI with TCP14 PMID:28650476
- SCN1: enables, IPI with ARAC5 PMID:10798620
- ARA6: enables, IPI with VPS9A PMID:18055610; IPI with AT1G24560 PMID:29749929
- UNE18 (Oxysterol-binding family protein): enables, IPI with PVA12 (occurs in endoplasmic reticulum) PMID:19207211
- AT5G12190: enables, IPI with MYBR1 PMID:32612234
- CXIP2 (CAX-interacting protein 2): enables, IPI with IND PMID:21798944; IPI with IND PMID:32612234; IPI with IAA28 PMID:32612234
- MYB93: enables, IPI with ARABIDILLO-1 PMID:24902892; IPI with MYB54 PMID:32612234
- AT5G46580: enables, IPI with CAF2, CAF1 PMID:34884441
- HDA05: enables, IPI with HDA6 PMID:25922987
- AT1G47485: enables, IPI with AT1G72180 PMID:25324386; IPI with XIP1 PMID:25324386
- HSFA2: enables, IPI with HSBP PMID:20388662; IPI with SUMO1 PMID:20521085
- APL: enables, IPI with AT5G66770 PMID:21798944; IPI with HAM3 PMID:28650476; IPI with AT5G66770 PMID:28650476
- ADF2: enables, IPI with AT2G01330 PMID:12417710; IPI with WRKY29 PMID:40894644; IPI with WRKY48 PMID:40894644
- LOL2 (lsd one like 2): enables, IPI with ASIL2 PMID:28650476
- AT1G49100: enables, IPI with AT3G50230 PMID:29320478; IPI with AT2G16250 PMID:29320478; IPI with AT4G36180 PMID:29320478; IPI with AT2G45340 PMID:29320478; 8 more
- COP9: enables, IPI with FUS5 PMID:10330469; IPI with FUS6 PMID:11701877; IPI with COP13 (occurs in COP9 signalosome) PMID:11742986; IPI with COP8 PMID:11854419; 8 more
- AT4G39240: enables, IPI with SKP1 PMID:23166809; IPI with AT5G42190 PMID:23166809
- SUMO3 (small ubiquitin-like modifier 3): enables, IPI with NPR1 PMID:26269953; IPI with IND PMID:32612234; IPI with HSL1 PMID:32612234; IPI with AT1G35560 PMID:32612234
- HDA6: enables, IPI with COI1 PMID:12445118; IPI with FLD PMID:21398257; IPI with EIN3 PMID:21737749; IPI with JAZ1 PMID:21737749; 7 more
- MCM2: enables, IPI with ETG1 PMID:18528439
- AT5G12900: enables, IPI with AT3G56370 PMID:15618632
- AT2G19230: enables, IPI with AT3G50230 PMID:29320478; IPI with AT5G53320 PMID:29320478; IPI with RLK902 PMID:29320478
- RR3: enables, IPI with UniProtKB:Q67XQ1 PMID:16965536; IPI with TCP15 PMID:32612234
- HSF A4A: enables, IPI with MPK6 PMID:24676858; IPI with MPK3 PMID:24676858; IPI with LIP1 PMID:32612234
- HB25: enables, IPI with HB21 PMID:16428600; IPI with HB23 PMID:16428600; IPI with HB33 PMID:16428600; IPI with HB34 PMID:16428600; 10 more
- AT3G24580: enables, IPI with AT5G42190 PMID:23166809
- XND1: enables, IPI with AT5G08520 PMID:41134628
- AT2G40800: enables, IPI with TIM17-2, AT3G27240, SD3 PMID:24653731
- BES1: enables, IPI with BIN2 PMID:12007405; IPI with BRI1 PMID:12427989; IPI with BIM1 PMID:15680330; IPI with ELF6 (occurs in nucleus) PMID:18467490; 10 more
- AT2G44860: enables, IPI with AT4G31420 PMID:24038679; IPI with FZF PMID:24603461
- SKIP5: enables, IPI with SK4 PMID:23166809
- ELM1: enables, IPI with DRP3B PMID:18559960; IPI with DRP3A PMID:18559960
- AT3G44326: enables, IPI with AT2G38240 PMID:38155572; IPI with JRG21 PMID:38155572; IPI with AT5G05600 PMID:38155572
- MGP: enables, IPI with SCR PMID:17785527; IPI with SHR PMID:17785527; IPI with JKD PMID:17785527; IPI with SCL3 PMID:24821766; 2 more
- CSP41A: enables, IPI with CRB PMID:19067181
- PRD3: enables, IPI with PRD1 PMID:28855712
- PBL1: enables, IPI with FLS2 PMID:20413097; IPI with PEPR1 PMID:23431184
- PHT1;1: enables, IPI with NLA PMID:24122828; IPI with PHO2 PMID:24122829; IPI with PHF1 PMID:24122829
- WOX4: enables, IPI with BRC1 PMID:28650476; IPI with BBX26 PMID:28650476; IPI with TCP10 PMID:28650476; IPI with TCP4 PMID:28650476; 8 more
- HAT3: enables, IPI with HAT2 PMID:21798944; IPI with HAT22 PMID:21798944; IPI with HB-2 PMID:21798944; IPI with PHV PMID:28650476; 5 more
- PUB13: enables, IPI with HFR1 PMID:22827949; IPI with CERK1 PMID:29182677
- BZIP53: enables, IPI with BZO2H3 PMID:16709202; IPI with bZIP44 PMID:16709202; IPI with BZO2H1 PMID:16709202; IPI with GBF6 PMID:16709202; 14 more
- AT4G03260: enables, IPI with AT3G05640 PMID:28011693; IPI with AT3G16800 PMID:28011693; IPI with AT5G27930 PMID:28011693
- AT1G17790: enables, IPI with SIZ1 PMID:18502747
- EHD2: enables, IPI with EHD1 PMID:18547399; IPI with AT2G19790 PMID:19936242
- TLP3: enables, IPI with SKP1, SK13, AT5G42190 PMID:25168737
- WRKY53: enables, IPI with CAM6 PMID:17360592; IPI with CAM9 PMID:17360592; IPI with ESP (occurs in nucleus) PMID:17369373; IPI with MEKK1 PMID:17587183; 2 more
- IGMT4: enables, IPI with HOG1 PMID:27598402; IPI with ATB' GAMMA PMID:27598402; IPI with UniProtKB:Q8RW96 PMID:27598402
- GID1A: enables, IPI with RGL2 PMID:16709201; IPI with RGL1 PMID:16709201; IPI with GAI PMID:16709201; IPI with RGA1 PMID:16709201; 27 more
- AT3G21340: enables, IPI with AT3G50230 PMID:29320478; IPI with AT1G67720 PMID:29320478; IPI with AT2G45340 PMID:29320478; IPI with AT5G53320 PMID:29320478; 1 more
- MCM5: enables, IPI with ETG1 PMID:18528439; IPI with ETG1 PMID:20706207
- CDKD1;1: enables, IPI with FUS6 PMID:20706207
- AT5G60980: enables, IPI with MBD6 PMID:28229965
- AT1G01640: enables, IPI with CUL1 PMID:15659098
- ACHT1: enables, IPI with AT3G11630 PMID:22570442; IPI with 2-Cys Prx B PMID:22570442
- RAX2: enables, IPI with COP1 (occurs in nuclear speck) PMID:18397371
- HDG8: enables, IPI with ANT PMID:25564655
- PPD6: enables, IPI with UniProtKB:P0AA25 (occurs in chloroplast thylakoid lumen) PMID:20049866
- AUG4: enables, IPI with AUG2 PMID:22505726; IPI with AUG1 PMID:22505726; IPI with GLR2.4 PMID:22505726; IPI with AUG7 PMID:22505726; 4 more
- AT3G63210: enables, IPI with MPK3 PMID:21798944; IPI with PEI1 PMID:26978070; IPI with AT5G44260 PMID:26978070; IPI with SOM PMID:26978070; 2 more
- NAC083: enables, IPI with VND7 PMID:20388856; IPI with ANAC026 PMID:20388856; IPI with NAC007 PMID:20388856; IPI with NAC102 PMID:21798944; 2 more
- SWC2: enables, IPI with UniProtKB:O23628 PMID:17470967; IPI with SEF PMID:17470967; IPI with AT2G22760 PMID:28650476
- SHY2: enables, IPI with TIR1 PMID:14617065; IPI with ARF19 PMID:15889151; IPI with TIR1 PMID:20018756; IPI with IAA16 PMID:21734647; 86 more
- SIGE: enables, IPI with ANK6 PMID:21123745
- RHA3A: enables, IPI with BIK1; IPI with BIK1 PMID:32404997
- SRFR1: enables, IPI with SNC1 PMID:21079790; IPI with RPS4 PMID:21079790
- SCL21: enables, IPI with UniProtKB:Q6YKB1 PMID:16673933; IPI with AHBP-1B PMID:28650476; IPI with TIFY8 PMID:28650476; IPI with ZML1 PMID:28650476; 8 more
- SNAP33 (soluble N-ethylmaleimide-sensitive factor adaptor protein 33): enables, IPI with SYP111 PMID:11591731; IPI with KEU PMID:11591731; IPI with SYP121 PMID:18273019; IPI with EXO70B2 PMID:21199889
- AT2G14850: enables, IPI with HAG1 PMID:33737195
- SHR: enables, IPI with SCR PMID:17446396; IPI with MGP PMID:17785527; IPI with JKD PMID:17785527; IPI with SCR PMID:17785527; 7 more
- AT2G34380: enables, IPI with VAP27-1 PMID:32690719
- AT5G42950 (GYF domain-containing protein): enables, IPI with EIF4E PMID:28362261; IPI with RPL18 PMID:28362261; IPI with SMG7 PMID:29073135
- CUC3 (NAC (No Apical Meristem) domain transcriptional regulator superfamily protein): enables, IDA PMID:32245753; IPI with AT5G52650 PMID:32612234; IPI with AT4G25740 PMID:32612234
- AT5G59680: enables, IPI with AT4G37250 PMID:29320478; IPI with SERK1 PMID:29320478; IPI with AT1G25320 PMID:29320478
- JAZ11 (jasmonate-zim-domain protein 11): enables, IPI with MYC2 PMID:19309455; IPI with NINJA PMID:20360743; IPI with MYC2 PMID:28650476; IPI with AT1G01260 PMID:28650476; 1 more
- HBT: enables, IPI with APC2 PMID:17944809; IPI with FZR3 PMID:17944809; IPI with CCS52A2 PMID:17944809; IPI with CDC20.1 PMID:17944809; 15 more
- MC1 (metacaspase 1): enables, IPI with LSD1 PMID:21097903
- AT3G15520 (Cyclophilin-like peptidyl-prolyl cis-trans isomerase family protein): enables, IPI with petA PMID:37144829
- ABCI18: enables, IPI with BRX PMID:21798944; IPI with BRX PMID:32612234
- AT3G57350: enables, IPI with RAE1 PMID:21189294
- RUB1: enables, IPI with AXR1 PMID:21311953; IPI with AXL PMID:21311953; IPI with AT5G23820 PMID:23903439
- POLGAMMA2 (polymerase gamma 2): enables, IPI with AT1G30680 PMID:31170927; IPI with MTSSB PMID:31170927
- AT5G51300: enables, IPI with AT1G60900, ATU2AF65A PMID:24580679; IPI with UniProtKB:O23212 PMID:24580679; IPI with AT1G60900 PMID:24580679
- AT2G43160: enables, IPI with alpha-ADR PMID:17277094; IPI with delta-ADR PMID:17277094; IPI with VTI1B PMID:17277094
- SEH1H: enables, IPI with RAE1 PMID:21189294
- RST1: enables, IPI with AT5G10630, AT5G44150 PMID:31455787; IPI with AT5G44150 PMID:31455787
- CPSF160: enables, IPI with CPSF100 PMID:16897494; IPI with CPSF100 PMID:17008405; IPI with CPSF100 PMID:18479511; IPI with FY PMID:19439664; 1 more
- HSFC1: enables, IPI with HSFA3 PMID:28650476; IPI with ADA2A PMID:28650476; IPI with HSFA7A PMID:28650476; IPI with BPM3 PMID:32612234; 4 more
- ATPK7: enables, IPI with PDK1 PMID:16973627; IPI with BRX PMID:21798944; IPI with BRX PMID:32612234
- NPX1: enables, IPI with TIP PMID:19759343
- AT2G40010: enables, IPI with AT5G47700 PMID:21798944
- AT1G63980: enables, IPI with CRY2 PMID:36396657
- AT5G48385: enables, IPI with AT4G14900 PMID:21798944
- GCP4: enables, IPI with GRF2 PMID:19452453
- CPR1: enables, IPI with SK11 PMID:19682297; IPI with SK16 PMID:19682297; IPI with SK14 PMID:19682297; IPI with SK19 PMID:19682297; 15 more
- AT2G47820: enables, IPI with HHP1, HDA6 PMID:38888999
- AT2G33710: enables, IPI with AT4G37180 PMID:28650476; IPI with BBX30 PMID:28650476
- AT3G62870: enables, IPI with NAP1;1 PMID:32612234
- emb1211: enables, IPI with Tic20-I PMID:23372012; IPI with AT5G01590 PMID:23372012; IPI with ycf1 PMID:23372012; IPI with UniProtKB:P56786 PMID:23372012
- FIP2: enables, IPI with FRI PMID:19429606; IPI with UniProtKB:P0DH90 PMID:19429606; IPI with AT5G49665 PMID:22122664; IPI with AFH1 PMID:10929945
- ZML2: enables, IPI with CAO PMID:21798944; IPI with ZML1 PMID:21798944; IPI with AT1G01260 PMID:21798944; IPI with ACR6 PMID:21798944; 19 more
- AT5G66120: enables, IPI with TOC132 PMID:24736607
- HA6: enables, IPI with GRF2 PMID:19452453
- AT3G44130: enables, IPI with AT5G42190 PMID:23166809
- FRS3: enables, IPI with ZML2 PMID:21798944; IPI with JAZ3 PMID:21798944; IPI with AT4G03250 PMID:28650476; IPI with TCP9 PMID:28650476; 12 more
- FUS6: enables, IPI with FUS5 PMID:10330469; IPI with COP9 PMID:11701877; IPI with COP8 PMID:11854419; IPI with FUS12 PMID:11854419; 13 more
- AGC2-1: enables, IPI with AT3G10540 PMID:14749726; IPI with PDK1 PMID:14749726; IPI with PTI1-4 PMID:21276203
- AT5G18190: enables, IPI with RGA1 PMID:29255112; IPI with CCA1 PMID:29255112
- VAB1 (ATPase, V1 complex, subunit B protein): enables, IPI with RPT5B, HXK1 PMID:17081979; IPI with HXK1 PMID:17081979
- HYL1: enables, IPI with DCL1 PMID:15821876; IPI with UniProtKB:Q3EBC8 PMID:15821876; IPI with DRB5 PMID:15821876; IPI with UniProtKB:Q8H1D4 PMID:15821876; 15 more
- AT3G01560 (proline-rich receptor-like kinase, putative (DUF1421)): enables, IPI with AT3G56580 PMID:38324104
- RTNLB3: enables, IPI with AT3G61560 PMID:26353761
- AT4G13010: enables, IPI with AT4G26670 PMID:24248378; IPI with AT5G24650 PMID:24248378; IPI with AT3G49560 PMID:24248378
- LIF2: enables, IPI with TFL2 PMID:21304947
- TIFY8: enables, IPI with NINJA PMID:20360743; IPI with NRPB9A PMID:21798944; IPI with ALF4 PMID:21798944; IPI with RR14 PMID:21798944; 98 more
- AT2G24860: enables, IPI with EDS1 PMID:33751092
- MYB69: enables, IPI with AT3G11100 PMID:28650476
- AT5G27930: enables, IPI with AT4G03260 PMID:28011693
- CRF5: enables, IPI with CRF7 PMID:21705390; IPI with CRF8 PMID:21705390; IPI with CRF5 PMID:21705390; IPI with CRF6 PMID:21705390; 5 more
- MKK7: enables, IPI with PID PMID:32612234; IPI with HSL1 PMID:32612234; IPI with TIFY8 PMID:32612234; IPI with DRNL PMID:32612234; 4 more
- GBSS1: enables, IPI with GRF2 PMID:19452453; IPI with AT5G39790 PMID:25710501
- DOF4.7: enables, IPI with ZFP2 PMID:20466844
- AT5G10020: enables, IPI with AT2G02780 PMID:29320478; IPI with AT2G28960 PMID:29320478; IPI with SERK2 PMID:29320478; IPI with AT3G02880 PMID:31147492
- emb1220: enables, IPI with AT1G49590 PMID:25684655; IPI with EMB2770 PMID:25684655; IPI with AT1G14650 PMID:40344190
- AT1G06590: enables, IPI with UVI4 PMID:22167059
- CDC6: enables, IPI with CDT1A PMID:15316110; IPI with AT2G31920 PMID:20706207; IPI with AT4G28230 PMID:20706207
- AT1G78760 (F-box/RNI-like superfamily protein): enables, IPI with SK4 PMID:23166809; IPI with SK3 PMID:23166809; IPI with AT5G42190 PMID:23166809
- JAZ8: enables, IPI with MYC2 PMID:19309455; IPI with JAZ1 PMID:19309455; IPI with NINJA PMID:20360743; IPI with JAZ1 PMID:21798944; 12 more
- WRKY40: enables, IPI with WRKY18 (occurs in nucleus) PMID:16603654; IPI with WRKY60 PMID:16603654; IPI with WRKY18 (occurs in nucleus) PMID:18776063; IPI with GRF2 PMID:19452453; 4 more
- AVA-P4: enables, IPI with APD2 PMID:22897245
- PUB25: enables, IPI with XLG3 PMID:29358080; IPI with BIK1 PMID:29358080; IPI with PBL1 PMID:29358080; IPI with AGB1 PMID:29358080; 1 more
- DEG9: enables, IPI with ARR4 PMID:27274065
- RAB1A: enables, IPI with AT4G17720 PMID:32612234
- AT5G15040: enables, IPI with NAC050 PMID:28650476
- SPA1: enables, IPI with COP1 (occurs in nucleus) PMID:11461903; IPI with COP1 (occurs in nucleus) PMID:12827204; IPI with COP1 (occurs in nucleus) PMID:14597662; IPI with HFR1 PMID:15960622; 12 more
- MEKK3: enables, IPI with AT2G43850 PMID:36035673
- JAZ4: enables, IPI with JAZ3 PMID:19309455; IPI with NINJA PMID:20360743; IPI with SCRM2, ICE1 PMID:23933884; IPI with AT1G01260 PMID:28650476
- IAA2: enables, IPI with IAA16 PMID:21734647; IPI with IAA20 PMID:21734647; IPI with ATAUX2-11 PMID:21734647; IPI with IAA5 PMID:21734647; 68 more
- AT1G17780: enables, IPI with AT2G41160 PMID:29313416; IPI with AT3G56740 PMID:29313416; IPI with ATG8F PMID:29313416; IPI with APG8A PMID:29313416
- AT1G45688: enables, IPI with CESA1 PMID:26343580; IPI with CEV1 PMID:26343580; IPI with CESA6 PMID:26343580
- AT4G14780: enables, IPI with CPK28 PMID:39449177
- CPSRP54: enables, IPI with CAO PMID:10480939; IPI with CAO PMID:11306572; IPI with CAO PMID:14517205; IPI with CAO PMID:15292240; 4 more
- PEX11D: enables, IPI with ARC5 PMID:20179140; IPI with FIS1B PMID:20179140
- AFB4: enables, IPI with SKP1 PMID:32612234; IPI with TCP14 PMID:32612234; IPI with AT3G50910 PMID:32612234; IPI with TCP15 PMID:32612234; 1 more
- AT3G59160: enables, IPI with SK4 PMID:23166809; IPI with SK3 PMID:23166809
- PP5.2 (protein phosphatase 5.2): enables, IPI with PHYA PMID:15707897; IPI with PHYB PMID:15707897; IPI with UniProtKB:D6RUV9 PMID:22045333
- AT1G23770: enables, IPI with SKP1 PMID:23166809; IPI with AT5G42190 PMID:23166809
- AT2G48020: enables, IPI with TOC132 PMID:24736607
- STO: enables, IPI with RCD1 PMID:11018516; IPI with RCD1 PMID:19548978; IPI with HY5 PMID:23733077; IPI with HYH PMID:23733077; 4 more
- AT4G05630: enables, IPI with SEP1 PMID:28650476
- VND7: enables, IPI with NAC076 PMID:18445131; IPI with NAC105 PMID:18445131; IPI with VND1 PMID:18445131; IPI with NAC083 PMID:20388856
- MYB77: enables, IPI with IAA19 PMID:17675404; IPI with IAA19 (occurs in nucleus) PMID:17675404; IPI with ARF1A1C PMID:17675404; IPI with NPH4 PMID:17675404; 10 more
- AT1G19860: enables, IPI with TCP9 PMID:28650476; IPI with PTF1 PMID:28650476
- TCP8: enables, IPI with PNM1 (occurs in nucleus) PMID:21297037; IPI with PHV PMID:28650476; IPI with TCP14 PMID:28650476; IPI with TCP15 PMID:28650476; 4 more
- AT3G11460: enables, IPI with RIP1 PMID:23288601
- AGL38: enables, IPI with AGL62 PMID:15805477; IPI with UniProtKB:A0MFC4 PMID:28650476; IPI with AGL62 PMID:28650476
- HAC1: enables, IPI with MED22B, NRB4, AT1G23230, GCT PMID:33325122; IPI with MED8, AT3G52860 PMID:33325122; IPI with AT1G77770 PMID:40591739
- PSI-P: enables, IPI with AT1G52220, PSI-P, AT4G01150 PMID:23839788
- PTAC12: enables, IPI with PTAC14 PMID:22010110; IPI with PHYA PMID:22895253; IPI with PHYB PMID:22895253; IPI with PTAC7 PMID:23082802; 16 more
- AT5G26770: enables, IPI with AT1G09470, AT3G05830, SUN2, SUN1 PMID:27630107; IPI with AT1G09470 PMID:27630107; IPI with AT3G05830 PMID:27630107
- SAE1B: enables, IPI with SAE2 PMID:23482370
- PFD5: enables, IPI with PFD6 PMID:19004800; IPI with GAI PMID:23583555; IPI with LSM8 PMID:32396196
- AGL79: enables, IPI with AGL20 PMID:37148653
- AT1G74470: enables, IPI with CDPK2 PMID:19130088; IPI with LIL3:2 PMID:20823244; IPI with LIL3:1 PMID:20823244
- AT5G05100: enables, IPI with AGO2 PMID:31521214
- NFC5: enables, IPI with AT2G42940 PMID:23394836; IPI with AT3G09670, AT5G40340 PMID:29314758; IPI with TFL2 PMID:29314758; IPI with AT5G40340 PMID:29314758; 2 more
- AT1G51570: enables, IPI with STM, AT3G57880 PMID:29742441; IPI with STM PMID:29742441
- PXY: enables, IPI with CLE41 PMID:18812507; IPI with CLE44 PMID:18812507; IPI with BIN2 PMID:24362628; IPI with BES1 PMID:24662460; 4 more
- CYP71B19: enables, IPI with CAM7 PMID:17360592; IPI with CAM7 PMID:24833385
- TGA9: enables, IPI with TGA10 PMID:16731568; IPI with AHBP-1B PMID:16731568; IPI with TGA6 PMID:16731568; IPI with TGA4 PMID:16731568; 10 more
- AT5G10400: enables, IPI with VIM1 PMID:17242155
- AT1G29680: enables, IPI with AT2G31985 PMID:21798944
- ty2: enables, IPI with AT1G19740 PMID:31701529
- GAPA: enables, IPI with CP12-2 PMID:17947231
- AT5G51110: enables, IPI with SDIR1 PMID:25616872; IPI with AIRP2 PMID:28626006
- PKT4: enables, IPI with PEX7 PMID:32612234
- AT1G75060: enables, IPI with PRR9 PMID:30833956; IPI with CCA1 PMID:30833956
- AT1G23250: enables, IPI with GP ALPHA 1 PMID:36334585
- PETC: enables, IPI with PnsL4 PMID:12424338; IPI with PGR5-LIKE A PMID:23290914
- AT1G78915: enables, IPI with POR C, PORB PMID:38070484; IPI with HEMA1 PMID:38070484; IPI with PGR7 PMID:38070484; IPI with POR PMID:38070484
- ASF1B: enables, IPI with TSL PMID:15047893; IPI with HAM2 PMID:23596192; IPI with HAM1 PMID:23596192
- STIPL1: enables, IPI with ILP1 PMID:25568310
- LPLAT2 (MBOAT (membrane bound O-acyl transferase) family protein): enables, IPI with GPAT9 PMID:26586834; IPI with TAG1 PMID:26586834
- CIPK19: enables, IPI with RCN1 PMID:32612234; IPI with AT1G35560 PMID:32612234; IPI with DSPTP1 PMID:32612234
- NGA3: enables, IPI with AT3G54390 PMID:32612234; IPI with IAA31 PMID:32612234; IPI with HEC2, HEC1 PMID:34586419; IPI with IND, SPT PMID:34586419
- LD: enables, IPI with SUF4 PMID:17138694; IPI with GRF2 PMID:19452453; IPI with ELF4-L4, ASHH1, FLD, AT5G14530 PMID:35766439
- SWI3C: enables, IPI with SWI3B PMID:12140326; IPI with SWI3B PMID:16845477; IPI with RGL1 PMID:23893173; IPI with RGA1 PMID:23893173; 5 more
- CPK32: enables, IPI with ABF2 PMID:16299177; IPI with ABF1 PMID:16299177; IPI with ABF4 PMID:16299177
- AT3G26020: enables, IPI with BZR1 PMID:21258370; IPI with BRI1 PMID:26517938
- CGA1: enables, IPI with MNP PMID:23335616
- GBF6: enables, IPI with BZO2H3 PMID:16709202; IPI with BZO2H1 PMID:16709202; IPI with bZIP1 PMID:16709202; IPI with BZIP9 PMID:16709202; 7 more
- BIR1: enables, IPI with SERK1 (occurs in plasma membrane) PMID:19616764; IPI with BAK1 (occurs in membrane; occurs in plasma membrane; occurs in intracellular anatomical structure) PMID:19616764; IPI with SERK4 (occurs in plasma membrane) PMID:19616764; IPI with AT1G27190 PMID:29320478; 13 more
- WRKY47: enables, IPI with AT5G26749 PMID:28650476; IPI with WOX4 PMID:28650476; IPI with AT5G12980 PMID:28650476; IPI with AGL21 PMID:28650476; 1 more
- RAB8: enables, IPI with PIP5K2 PMID:19903693
- CSTF64: enables, IPI with CSTF77 PMID:12379796; IPI with CSTF77 PMID:18221017; IPI with CSTF77 PMID:18479511
- UNE16: enables, IPI with HAM3 PMID:21798944; IPI with AT5G66770 PMID:21798944; IPI with AT3G24120 PMID:26586833; IPI with HAM3 PMID:28650476; 5 more
- BSK11: enables, IPI with BRI1 PMID:23496207; IPI with BIN2 PMID:23496207; IPI with BSK1 PMID:23496207; IPI with BSK8 PMID:23496207; 1 more
- AT5G25790: enables, IPI with UniProtKB:O23210 PMID:28650476
- AT3G02750: enables, IPI with ABI1, ABI2 PMID:40170353
- AT2G38610: enables, IPI with UBA1A PMID:32612234
- VND1: enables, IPI with VND7 PMID:18445131
- AT2G21390: enables, IPI with AT2G41980 PMID:32753431
- CRN: enables, IPI with CLV2 PMID:20626648; IPI with CLV2 PMID:27229734; IPI with AT5G45780 (occurs in plasma membrane) PMID:29581511; IPI with AT2G23950 (occurs in plasma membrane) PMID:29581511; 3 more
- AT1G76870: enables, IPI with HMG PMID:28650476; IPI with AT5G60142 PMID:28650476
- PMEI2: enables, IPI with PPME1 PMID:17971035
- UBC36: enables, IPI with MMZ1 PMID:18178771; IPI with MMZ2 PMID:18178771; IPI with MMZ3 PMID:18178771; IPI with UEV1D-4 PMID:18178771
- AT2G42940 (Putative AT-hook DNA-binding family protein): enables, IPI with FVE PMID:23394836; IPI with NFC5 PMID:23394836
- NAP1;3: enables, IPI with NAP1;4 PMID:19228338; IPI with NAP1;1 PMID:19228338; IPI with NAP1;2 PMID:19228338; IPI with NAP1;2 PMID:19825649; 1 more
- NAP7: enables, IPI with ABCI8 PMID:15611066
- AT1G62170: enables, IPI with GRF2 PMID:19452453
- HSF3: enables, IPI with HSBP PMID:20388662; IPI with HSBP PMID:20657173
- WRKY12: enables, IPI with BRX PMID:32612234
- TPD1: enables, IPI with EMS1 PMID:18250314
- PYL11: enables, IPI with HAB1 PMID:19407142; IPI with HAI2 PMID:22829320; IPI with HAI3 PMID:22829320; IPI with ABI1 PMID:32612234; 6 more
- RHA3B: enables, IPI with BIK1; IPI with BIK1 PMID:32404997
- BRCA2(IV): enables, IPI with RAD51 PMID:15014444; IPI with DMC1 PMID:15014444; IPI with RAD51 PMID:16415210; IPI with DMC1 PMID:16415210; 2 more
- SLD5: enables, IPI with AT3G42660 PMID:28428341; IPI with AT3G42660 (occurs in nucleus) PMID:28428341
- UEV1D-4: enables, IPI with UBC36 PMID:18178771; IPI with UBC35 PMID:18178771; IPI with AIRP1 PMID:21798944
- AT3G55070: enables, IPI with RanBPM PMID:22676313
- BAM3: enables, IPI with AT3G59350 (occurs in plasma membrane) PMID:33909893; IPI with AT5G45780 (happens during cellular response to peptide) PMID:34651321; IPI with AT2G23950 (happens during cellular response to peptide) PMID:34651321; IPI with NIK2 (happens during cellular response to peptide) PMID:34651321; 5 more
- AT1G47820: enables, IPI with PCC1, AT4G22720, AT4G34412, AT5G26110 PMID:38477398
- AT3G05270: enables, IPI with AT4G24840 PMID:25541219
- AT1G72180: enables, IPI with AMT1;1 PMID:21423366; IPI with AT1G47485 PMID:25324386; IPI with AT2G23950 PMID:29320478; IPI with AT1G14390 PMID:29320478
- RUG3: enables, IPI with UniProtKB:Q9M3G7 PMID:28262819
- DCL3: enables, IPI with DRB5 PMID:15821876; IPI with DRB2 PMID:15821876; IPI with DRB3 (occurs in nucleus; occurs in nuclear body) PMID:24352449
- PDF1.3: enables, IPI with NAC016 PMID:32612234; IPI with NTL9 PMID:32612234; IPI with NAC089 PMID:32612234
- HSP81-3: enables, IPI with SNC1 PMID:24889324
- AT2G25790: enables, IPI with AT2G02780 PMID:29320478
- AT1G67480: enables, IPI with DSK2 PMID:40447910
- AT5G11090 (serine-rich protein-like protein): enables, IPI with FER PMID:37977150; IPI with MYC2 PMID:39489485
- AGD2: enables, IPI with AT1G27461 PMID:38652698; IPI with AT3G48510 PMID:38652698
- AT1G61730: enables, IPI with AT4G26630 PMID:25387881
- AT5G09800: enables, IPI with UniProtKB:Q8L5Z0 PMID:21798944
- ABCG14: enables, IPI with ABCG11 PMID:24112720
- NRPB9A: enables, IPI with TIFY8 PMID:21798944; IPI with TIFY8 PMID:32612234
- PRA1.B5: enables, IPI with PRA1.B2 PMID:21798944
- PSKR1: enables, IPI with CAM4 PMID:24495073; IPI with CAM2 PMID:24495073; IPI with CAM7 PMID:24495073; IPI with CAM6 PMID:24495073; 11 more
- BBX8: enables, IPI with RCD1 PMID:19548978; IPI with RCD1 PMID:27881680
- AT1G54840: enables, IPI with ROS4 PMID:25002145
- RGP1: enables, IPI with RGP2 PMID:17071651; IPI with RGP3 PMID:21478444; IPI with RGP5 PMID:21478444; IPI with RGP2 PMID:21478444; 1 more
- AUR1: enables, IPI with TPX2 PMID:22150830
- ATI1: enables, IPI with ATG8F PMID:22253227; IPI with NPQ4, APE1 PMID:25281689; IPI with APE1 PMID:40444696
- EHD1: enables, IPI with EHD2 PMID:18547399
- LRB1: enables, IPI with CUL3 PMID:22732244; IPI with CUL3B PMID:22732244; IPI with POB1 PMID:22732244; IPI with BBX29 PMID:28650476; 1 more
- ACS11 (1-aminocyclopropane-1-carboxylate synthase 11): enables, IPI with GRF3 PMID:25122152
- NF-YB13: enables, IPI with AT5G19490 PMID:28650476; IPI with NF-YC11 PMID:28650476
- AT4G16360: enables, IPI with KIN11 PMID:10417704; IPI with KIN11 PMID:11522840; IPI with KIN10 PMID:11522840; IPI with SNF4 (occurs in nucleus; occurs in cytoplasm) PMID:17028154; 10 more
- NTRC: enables, IPI with AT3G11630 PMID:16884685; IPI with HSL1 PMID:32612234
- NTL9: enables, IPI with CAM2 PMID:17947243; IPI with SNI1 PMID:22826500; IPI with PDF1.3 PMID:32612234; IPI with PDF1.2 PMID:32612234
- AHP1: enables, IPI with ARR9 PMID:10930573; IPI with ARR4 PMID:10930573; IPI with ETR1 PMID:10930573; IPI with RR2 PMID:11370868; 11 more
- PDE337: enables, IPI with WRKY24 PMID:21798944; IPI with WRKY24 PMID:32612234
- FLU (Tetratricopeptide repeat (TPR)-like superfamily protein): enables, IPI with HEMA1 PMID:12459457; IPI with HEMA1 PMID:15584960; IPI with HEMA1 PMID:22212719; IPI with CRD1 PMID:22212719
- KAC1: enables, IPI with ERH3 PMID:12571277; IPI with CDC2 PMID:15247388; IPI with KAC2 PMID:15247388; IPI with KAC1 PMID:15247388
- MUR3: enables, IPI with CSLC04 PMID:25392066; IPI with FT1 PMID:25392066
- AT1G15400: enables, IPI with YDA PMID:32240168
- AT1G66420: enables, IPI with AT5G60142 PMID:28650476
- RSZ22: enables, IPI with FC2 PMID:10593939; IPI with UniProtKB:Q42404 PMID:10593939; IPI with U1-70K PMID:9761791; IPI with UniProtKB:Q42404 PMID:9761791

Identifier: GO:0005515
Synonyms: protein amino acid binding
Parent terms: is a binding
Child terms with annotated genes: SNARE binding (74); signaling receptor binding (118); calmodulin binding (188); profilin binding (2); cytoskeletal protein binding (357); transcription factor binding (44); phytochrome binding (4); enzyme binding (368); protein domain specific binding (98); clathrin binding (46); cyclin binding (2); GTP-dependent protein binding (3); heat shock protein binding (43); translation initiation factor binding (16); ubiquitin-like protein binding (90); GTPase activating protein binding (1); histone binding (98); identical protein binding (444); proteoglycan binding (1); phosphatidylinositol 3-kinase binding (2); S100 protein binding (1); dynein intermediate chain binding (3); virion binding (1); protein dimerization activity (722); calcium-dependent protein binding (1); protein kinase A binding (5); protein-folding chaperone binding (52); phosphoprotein binding (18); misfolded protein binding (3); translation elongation factor binding (3); preprotein binding (3); cullin family protein binding (28); modification-dependent protein binding (28)
